GOMF_PHOSPHOLIPASE_ACTIVATOR_ACTIVITY
Mus musculus, MSigDB 2026.2.Mm, GO molecular function

phospholipase activator activity

Exact source: GO:0016004

Members (24):
Apoc2, Arf1, Arf4, Arhgap6, Arl1, Btk, Casp3, Ccl11, Ccl12, Ccl3, Ccl5, Ccl8, Dlc1, Fyn, Gm2a, Gnb1, Gngt1, Hras, Lck, Pdgfra, Pdgfrb, Pdpk1, Plaa, Src
